Organism: Homo sapiens
Source: PANTHER Pathway, Enrichment Map gene sets

Genes (33):
- GNG2 (G protein subunit gamma 2)
- GNAI3 (G protein subunit alpha i3)
- GNB4 (G protein subunit beta 4)
- PDYN (prodynorphin)
- GNAL (G protein subunit alpha L)
- GNG10 (G protein subunit gamma 10)
- GNB2 (G protein subunit beta 2)
- PRKX (protein kinase cAMP-dependent X-linked catalytic subunit)
- GNG4 (G protein subunit gamma 4)
- CREM (cAMP responsive element modulator)
- GNG12 (G protein subunit gamma 12)
- GNG8 (G protein subunit gamma 8)
- GNGT2 (G protein subunit gamma transducin 2)
- PRKACB (protein kinase cAMP-activated catalytic subunit beta)
- GNB1 (G protein subunit beta 1)
- CREB1 (cAMP responsive element binding protein 1)
- OPRD1 (opioid receptor delta 1)
- GNB3 (G protein subunit beta 3)
- GNB5 (G protein subunit beta 5)
- PRKACG (protein kinase cAMP-activated catalytic subunit gamma)
- PRKAR2A (protein kinase cAMP-dependent type II regulatory subunit alpha)
- GNG3 (G protein subunit gamma 3)
- GNG7 (G protein subunit gamma 7)
- PENK (proenkephalin)
- GNG5 (G protein subunit gamma 5)
- PRKACA (protein kinase cAMP-activated catalytic subunit alpha)
- GNAI2 (G protein subunit alpha i2)
- GNAI1 (G protein subunit alpha i1)
- ADCY7 (adenylate cyclase 7)
- PRKAR2B (protein kinase cAMP-dependent type II regulatory subunit beta)
- ADCY2 (adenylate cyclase 2)
- GNAO1 (G protein subunit alpha o1)
- OPRM1 (opioid receptor mu 1)

Pathway: Enkephalin release
Identifier: P05913
